Set: ATP5F1
Species: Homo sapiens
Database: Enrichr library BioPlex 2017
Set type: proteins that physically interact with the named protein or belong to its complex
Resource: http://bioplex.hms.harvard.edu/

Genes (30):
ATP5F1A, ATP5F1B, ATP5F1C, ATP5F1D, ATP5IF1, ATP5PD, ATP5PF, ATP5PO, ATP6V0A2, B4GALT3, C3AR1, CERS2, DKK3, DNAJC28, GPR21, HSPD1, HTR2C, LPAR1, MT-ATP8, P2RY12, PDPR, RCOR3, RETREG3, SGCZ, SLC19A2,
SLC6A5, TACR1, VIPR1, ZFYVE27, ZMYM3
